Organism: Rattus norvegicus
Source: miEAA, miRWalk Organs mature

microRNAs (2):
- rno-miR-29a-3p
- rno-miR-9a-5p

microRNA set: Schwann Cells
